myo-inositol:proton symporter activity
Rattus norvegicus, Gene Ontology annotations

Enables the transfer of a solute or solutes from one side of a membrane to the other according to the reaction: myo-inositol(out) + H+(out) = myo-inositol(in) + H+(in).

Identifier: GO:0005366
Synonyms: myo-inositol:hydrogen symporter activity
Parent terms: is a myo-inositol transmembrane transporter activity; is a solute:proton symporter activity
Aspect: molecular function
Evidence codes: IBA biological aspect of ancestor; IEA electronic annotation; ISO sequence orthology; ISS sequence or structural similarity

Genes annotated directly (1):
- Slc2a13 (solute carrier family 2 member 13): enables, ISS; IBA; IEA; ISO
